Organism: Homo sapiens
Source: Harmonizome dataset DISEASES Text-mining Gene-Disease Association Evidence Scores
Set type: disease
Association: gene-disease associations from automated text-mining of biomedical literature
Measurement: association by text-mining

Genes (960):
BTK CD79A ADA IL2RG CD4 TBX1 CD40LG PNP RAG1 JAK3 CYBB SH2D1A RAG2 DECR1 RFXAP CD34 CD40 CD19 DCLRE1C TNFRSF13B IL2 RFX5 PRKDC NCF1C NCF1
CD27 LMO2 CXCR4 CD38 PLEK CIITA LIG4 DOCK8 CD3G RFX1 NCF2 CYBA SMARCAL1 ITK AICDA IL7R STAT3 HIRA RFXANK GSC2 WAS AHCY DGCR6 CD3D SRC
CFP IL2RA ZNF74 TXK BLNK HLA-DRB1 BMX CAMLG AK2 CXCL12 NT5E TNFSF13B CD69 DGCR2 HLA-C UFD1 HLA-A IL4 SERPING1 TNFRSF13C C4A XRCC4 FOXP3 B3GAT1 THY1
FOXN1 C5 MSH5 CD5 TNF ORAI1 TRAC NOG ESS2 IL7 C3 TMPO BCR TLR9 TADA1 PLAU HIRIP3 KNG1 CD84 ANKRA2 STIM1 TEC SYK HOXB4 CD79B
PRF1 SP110 NHEJ1 ALB DGCR8 C1R CD86 DGCR6L SPRYD3 ADK CD44 IL21 JAK1 CORO1A CAT ITGB2 CD81 C1S PREB CR1 XRCC6 C5AR1 LRRC8A AIRE TYK2
ZBTB1 LYN HLA-B CD247 LCK IL6 SPN PLCG2 HAX1 CDC45 NCAM1 LY9 CD80 GNB1L PGK1 PTPRC ATM IFNA1 NANOG NKX2-6 ICAM1 IL10 ITGAM PCID2 DUOX1
PTER CHD7 TGFB1 FASLG DUOX2 LCP2 STXBP2 LRRC8E MRPL40 ADA2 GATA2 PRODH ITGAL F12 SELL RAC2 FYN THPO LAMTOR2 ZBTB24 TP53 B2M UNG PROM1 ATN1
ZNF222 CD70 CCR7 AHCYL2 CR2 NCF4 CD83 DCK MBL2 CSF2 DROSHA IGLL1 HACD1 CCR5 NFAT5 XIAP VAV1 EFNA5 FLT3 CARD11 C7 LILRB4 UNC13D IL15 STAT5A
STAT5B TAF7L IL3 TLR7 HPRT1 HBA1 TIMM8A STAT1 HLA-DQB1 KLRA1P IRAK4 SEC11A DNTT CD24 SLAMF1 PLEKHG1 POM121L7P ANK1 CD276 TAP2 HBA2 NOTCH1 PMM2 HNRNPLL FN1
OR4N4 SERPINA4 MEIG1 ORC4 AGBL2 TMC6 SOX2 IL1B CD3E JAK2 DNMT3B AKT1 RIMBP2 TLR2 IGHV3-9 TRBV19 IFNGR1 AHCYL1 SLC25A1 IL17A HLA-DQB3 CD7 TLR4 SIGLEC10 IBTK
IGHG2 LRRC2 BCL2L1 GLB1 TCN2 MPO INS CASP3 BMI1 IFNG RRAGD CSN1S1 KRT84 RANBP1 CECR2 CRKL SWAP70 NOLC1 NFKBIA HLA-E HLA-DQA1 VCAM1 MASP2 APRT HLA-DRB5
KRTAP10-9 ACE PTPN11 PTPN12 CHD9 SLC6A7 IKBKG TBX10 ORC2 PTPRD ELANE GFI1 SLC46A1 CD58 IL12RB1 CARD9 OAT ICOSLG TBX5 RASGRP3 CASP8 CDK2AP2 POU2AF1 STX11 TNFSF10
PYGB MFNG PYGL DGUOK TNFRSF18 IGHV3-30 GTF2I TBX21 CD33 TSPO IL5 KLKB1 KITLG NFATC2IP HLA-DRB4 HCK IGHG4 PYGM ABCG2 DLL1 CDC42 TERT TAPBP FGF8 TNFSF13
CD164 IGSF3 PRCP MASP1 ADSL TAL1 MAGT1 OTOG FUT1 HRAS SLC35A1 SLAMF6 NFX1 EPCAM TNFRSF11A NELFCD CT83 MYD88 ALPG ALPP ALPL TNFRSF1A TCHP CD22 SIX1
IGKV1D-42 AOX1 CACNA1B CYP26B1 CTLA4 BMP4 HES3 SLBP USP18 TCL1A CD8B TNFRSF9 IGF1 ICOS EYA1 STAT6 LYZ ITGB4 FOXG1 IGHV4-39 FCGRT PRPS2 GZMM NFYA CYP26A1
CYB5R3 SEPTIN4 CD180 CHRD PAX5 DHDH CD53 GTF3A VPS45 SEMA3C ERVW-1 CCL5 IL1A CDKN2A LTA MS4A2 PCNA IL1R1 ANKLE2 TBX3 OR2H2 EXOC3 AR LRBA FUT4
CPSF3 C11orf58 PAX2 ATP11C HIC2 CD48 GBX2 MAT2B CYP26C1 ABCB5 LTBR IL21R LIG1 FERMT3 GZMB TNFSF12 YARS1 CDC27 SEPTIN5 LCT EPHB6 FLT3LG ALG12 LTF PSMA7
TMC8 MKLN1 RGS1 APBB1IP SBDS BCL6 GCDH RAB27A CERS5 FCN3 MYF5 NDUFA5 IL13 FCGR2A RASGRP1 TTC7A TRAF2 MALT1 RASSF8 NEUROG3 FGF7 CHAF1A EGFR CXCR5 ST6GALNAC1
ANKRD54 DCLK3 TNFSF11 GGA2 RAP1GAP UBE2G1 SH3BP5 TBX19 IL18 KLF4 NFKB2 SERPINA1 TSKU CDKN1A CD244 PTH HLA-DMA ITGA4 SRY SRSF2 TLR5 CCAR1 RNASEH1 ATR CD68
RASSF7 TRAF6 CXCL9 PLAC8 SLC5A3 LARGE1 XRCC5 PRIMA1 LYST NES SELE PDX1 CXCL2 ELAVL3 NFATC2 CD226 C1QBP TNFRSF1B MBNL3 FGF10 IRF8 AHRR CFI HOXA3 AK7
CLEC6A CFB IGHV5-51 TRHDE RGCC RPL34 GLS2 BPIFA2 BCKDK CLEC2B CYP21A2 IL10RA RAET1E IL15RA CFH IL17RA SRSF4 IGHG1 DPYS C2 DNPH1 AP2M1 PAPSS1 MECOM GZMH
NOXA1 PEX16 C5AR2 C4B LRRC32 LAMP3 NKX6-2 C3AR1 FER GFI1B MESP1 NOXO1 PRPS1 KRT1 S100B EEF1A1P6 MED15 MKRN3 CD2BP2 ATRN XK DAO B4GALT1 NEBL SUCLA2
GLYAT DEFB1 ITGA2 BMPER FCER2 GP6 NFU1 STAU1 TMSB4X TUB CBX3 SGCD RNASE1 C1orf174 MMP23B IRX1 SLC15A4 CORO1B F11 CCND2 ARVCF MLST8 FCRL4 CYS1 ATP10A
TEF FCN2 EFNB3 IL4I1 TGOLN2 RAC1 IRX2 ASH2L MNX1 RAPGEF1 CXXC5 PLCH2 LGALS1 SERPINF2 MST1R CELF2 LDLR KPNA1 XCL1 IRX3 NODAL TRAF3IP2 OTX1 DICER1 PHF12
RNF31 DYNC1I2 LAMC1 GSTT2 CORO1C HOXB1 EIF2AK2 TBX22 OLFM4 GSTT2B NT5C A2M RDH11 TARBP2 FOXA2 F9 KAT6A RASD1 AMELY YWHAH TFEB KLHL2 TCF21 TLR8 XBP1
ZNF77 BAX SMARCA4 AGO1 COMT TSPAN7 HSP90AA1 AMELX IFIH1 SRF BDKRB2 ASMT PEPD AK1 SMARCA2 TLR6 CASZ1 PTPRJ TRAF5 SHH RPS19BP1 PIK3R1 CXCR2 IGLV7-43 DNAH9
NME4 BCLAF1 GATA3 CD8A GCM2 OXA1L TCF3 BRWD1 TARP PIK3CD RAP1A AGPS PAX9 MAG CKMT2 MSH4 POU3F4 CCNG2 CLEC16A CSN3 NRP1 IFITM1 XRCC2 HECA SERPINB1
TBX2 TCIRG1 TCF4 CD1C SCAI JPT2 ABCA5 CLEC12A MRC1 GRK3 BCAR1 PCDH8 EPHA2 PASD1 ELF4 METAP2 KRTAP1-1 KRTAP1-3 PPAT SCRT1 HIVEP2 SEL1L ATP6V0A2 BPI SOX1
C8B LMO1 RRM1 PLCD1 MIR19A TOX KLRC1 ADGRB1 FYB1 KREMEN1 CLCF1 WNT11 ST7 LST1 SEMA3E IDO1 APPL1 KLRD1 PPP5C VPREB1 TLR3 NBN TLR1 RPS6KA2 BACE1
CBLIF DAP PPP2CB PPP6C IGHV1-2 CD1A GRK4 PPP1CB CERS1 PPP3CC LTK PPP3CB PPP1CC PRDM1 PRMT6 CCND1 PPP3CA LOC102724852 TIA1 PPEF1 CCN1 JUND GHR H2BC26 H2BC18
NFKBIB H2BC1 H2BC5 H2BC9 MMP2 NKX2-5 CTSG CXCL11 SCIN PDZK1IP1 SORL1 TFE3 CD55 SOX17 YWHAE PGD GPR162 PROK2 HEY2 TRAF1 H2BC4 H2BC7 THBS2 PPP1CA ERBB2
DNAJC6 TRAF3 AMPD3 MMP11 PHF1 RAD54L PPP4C USP6 ITPKB KIF23 PPP2CA EFNB2 NUDT10 BEND3 METAP1 CXCL14 CBL HERC2 ESAM CERS2 FGF2 CD93 RAPH1 DEFA3 CXCL8
EEF1A1 MUC17 LAG3 FXYD5 MICA MTOR COX5A SRI CD1E CCL2 LBR PCGF2 NUMBL GBA1 SP1 SERPIND1 TFIP11 BCL2L11 H2AC20 H2AC18 H2AC19 DUSP5 LYL1 LY6E TAP1
ARAF ASPSCR1 STIL XDH EML4 WNT2B MUC13 MYH3 CLEC7A CSF1R C1QA EDA CD74 ITGAE CD63 SLC5A7 CASQ2 CARD17P TCHH CASQ1 HSPG2 FOXO1 NR1H4 CXCR1 CD2
TGM2 CDK5 TSLP SDF4 NRG1 PRDM16 PDCD1 CAMK2B RAC3 SMAD2 NPPB CD46 PTPN6 CRLF2 AFF2 E2F6 HRH2 PFDN4 NFATC3 IL4R TGFBR1 KLK1 PPT2 WDFY2 IDS
CSF3 PRKCD MMUT P4HTM DVL1 BHLHE40 CUL1 EGR1 FZD4 GABRB3 CHGA PKLR ENTPD1 IRAK1 PIGA MEF2C ERCC3 CRLF1 HTN3 NDN POLG PDGFB FCGR3A FOXC2 FCER1G
SOCS1 MYCN APAF1 IRF2 PI3 NLRP12 CLEC3A ATP2A1 S1PR5 PER1 TAT USB1 ZKSCAN7 GGT2P SOCS3 LRRC4C GOT1 CD248 APEH PKM MTR CTNNB1 CCL21 REL FGD1
OSTC INTS11 ROBO4 CLEC10A SELP PLCG1 XPO1 CD1D CTNND1 CMA1 GOT2 GYPC OTC CD6 DPYD OPRL1 CP FCGR2B ASPA INA IRS1 ECE1 CTSC RAD52 CALM3
CALM2 TRADD SPIB TGFBR2 FOXC1 CALM1 PAX3 CLU CYP1A2 SLC3A2

Set: primary immunodeficiency disease
An immune system disease that results when one or more essential parts of the immune system is missing or not working properly at birth due to a genetic mutation. (Human Disease Ontology, DOID_612)
